Gene set: Ichthyosis linearis circumflexa
Species: Homo sapiens
Database: Enrichr library Rare Diseases AutoRIF ARCHS4 Predictions
Set type: genes associated with a disease
Resource: https://amp.pharm.mssm.edu/geneshot/

Genes (200):
CRCT1 FLG2 GJB6 RELB KRT6A TMBIM1 LRP10 SPRR1B IL36G TNFAIP2 BPIFC TNFRSF14 KRT6C HCK CYTH1 S100A7 WFDC5 S100A7A NIPAL4 LCE1F S100A11 PGLYRP4 CLCA2 MGAT1 ZC3H12A
GJB5 FOSL2 KRT2 VASP A2ML1 GRN GJB2 LGALS7B TP63 CCR5 PLA2G4F KLK7 FOXN1 LORICRIN CERS3 JUP SPRR2E UNC93B1 ZNF750 ARHGAP27 CRYBG1 CALML5 LAD1 NBEAL2 HCAR2
SFN KCNK7 ACSL1 ARAP1 LY6G6C CREG1 KPLCE NOD2 ANXA11 DSP KRT6B AP5B1 IL1RN SPRR2G ABCA12 PGLYRP3 DSG3 SERPINB12 MAPKAPK2 KLK13 CSTA KPRP PRKCD EFHD2 SLURP1
SERPINB13 PPL ELF4 CASP14 PERP PLA2G4E LCE1C KRT77 RNF19B NCCRP1 FLG LITAF CWH43 CAPNS2 ITGAX PPARD POF1B ADGRE2 METRNL IVL LCE6A SCEL NFKB1 GBP2 N4BP1
PIK3R5 STX11 DSC1 PI3 RXRA HAL EHD1 LY6D SQOR ELL SLC15A3 PIM3 ALOXE3 SERPINA12 IL10RA DHX58 KRT1 IL4R BCL3 SH3BP1 DSC3 KRT16 AMPD3 CEBPB TRIM29
PKP3 CTC-518B2.8 TNIP1 SPINK5 STAT6 AQP3 TCIRG1 SPRR2A DEFB4B MYO9B OSCAR SPRR1A TAP1 KRTDAP GJB3 LILRB2 LIMK2 SBSN ALOX12B DUOXA1 IFFO2 KRT14 LGALS7 TICAM1 PILRA
TRIM25 DEFB4A PARP10 MAPK13 GRHL3 FURIN PFKFB3 LYPD3 IL36RN HELZ2 LCE2D NINJ1 TMEM127 SACK1G NCF2 MAN2B1 RP1-20N18.10 NFKB2 CDSN LGALS9 GAK DSG1 TGM1 TYMP SPRR2D
SPRR2B LCE1A LCP2 TOM1 LCE3D LCE2A LCE2C SACK1C TNFRSF1B TRAF1 CNFN TLR2 LCE2B OGFR HLA-A KRT10 PKP1 ASPRV1 EHBP1L1 LCE1E LCE1B SBNO2 STXBP2 DMKN PSAPL1
